# Lymphoma_Hummel06_50genes

Organism: Homo sapiens
Source: GeneSigDB
Tissue: Lymphoma
Study organism: Human
Platform: affy_U133A
Source paper: PMID 16760442, SuppTable5-11

5.3.1 Probesets showing a higher average expression level in mBL

Genes (32):
ACAT2 ALDH5A1 ATP5MJ BACH2 BMP7 CSE1L DLEU1 FHOD3 GPLD1 ID3 LEF1 LHFPL6 LZTS1 MME NASP PRDM10 PRKAR2B PTBP2 RCBTB1 RFC3 SLC35E3 SMARCA4 SOX11 SSBP2 SUGCT
TCF3 TCL6 TERT TFDP2 UCHL1 VPREB1 WASF1
